Gene set: Neutrophil:Blood
Species: Homo sapiens
Database: Enrichr library CellMarker Augmented 2021
Set type: marker genes of a cell type
Resource: http://biocc.hrbmu.edu.cn/CellMarker/

Genes (23):
ANPEP, C5AR1, CD14, CD33, CEACAM8, CSF3R, CXCR1, CXCR2, FCGR1A, FCGR2A, FCGR2B, FCGR2C, FCGR3A, FCGR3B, FUT4, ITGAM, ITGAX, JAML, LCN2, MME, PECAM1, SELL, TLR2
